# genitalia development

Organism: Xenopus laevis
Source: Gene Ontology annotations
Aspect: biological process
Evidence codes: ISS sequence or structural similarity

The process whose specific outcome is the progression of the genitalia over time, from its formation to the mature structure.

Genes annotated directly (1):
- hnf1b.S (HNF1 homeobox B S homeolog): acts upstream of or within, ISS

Identifier: GO:0048806
Synonyms: genital development
Parent terms: is a animal organ development; is a reproductive structure development; part of sex differentiation
